Organism: Dictyostelium discoideum
Source: Gene Ontology annotations
Aspect: biological process
Evidence codes: IBA biological aspect of ancestor; IEA electronic annotation; ISS sequence or structural similarity

Genes annotated directly (4):
- glud2 (NAD+ dependent glutamate dehydrogenase): involved in, IEA; IBA
- gadB (glutamate decarboxylase): acts upstream of or within, ISS | involved in, IBA
- gadA (glutamate decarboxylase): acts upstream of or within, ISS | involved in, IBA
- glud1 (NAD-dependent glutamate dehydrogenase): acts upstream of or within, ISS | involved in, IBA

GO term: L-glutamate catabolic process
The chemical reactions and pathways resulting in the breakdown of L-glutamate.
Identifier: GO:0006538
Synonyms: glutamate breakdown; glutamate catabolism; glutamate degradation; glutamic acid catabolic process; glutamic acid catabolism
Parent terms: is a glutamate metabolic process; is a amino acid catabolic process; is a dicarboxylic acid catabolic process; is a proteinogenic amino acid catabolic process
